# ZBED4 (zinc finger BED-type containing 4)

Organism: Homo sapiens
Source: ChEA3 tissue library, other lower GI
Content: genes co-expressed with the factor in samples of this tissue

Co-expressed genes (300):
XPO7, SMCR8, BICRAL, FAM120A, MED14, POGK, KCTD20, CCDC6, MAPK1, HIPK1, SP1, ARCN1, EFCAB14, UBE4A, PAK2, GSK3B, SEC24B, ECPAS, JAK1, UBQLN1, FOXJ3, ATG2B, UBP1, SEC24D, DIP2B,
WDFY1, AREL1, RALGAPB, NSF, EIF4EBP2, KIF13A, ASXL2, SLC71A1, MCMBP, DNAJC13, SUSD1, OSBP, TRRAP, ATP2A2, TBC1D9, SNX19, TAB2, ADAM9, OXSR1, ARFGEF2, GSPT1, MARF1, ZNF318, IQGAP1, TRIO,
PRRC1, ITPRID2, SLC71A2, GNA13, ATMIN, TNKS, EDEM1, EIF4G2, FAM168B, RYK, RANBP9, CUL4A, BMPR2, ZBTB5, ADAR, CLTC, ICE1, TANC1, GPBP1L1, ITGB1, RCOR1, SEPTIN2, WNK1, PDE8A, COPB1,
EPG5, MIA3, GRSF1, SEC31A, KDELR2, BIVM-ERCC5, RPRD1B, SEPTIN10, EFR3A, MAP2K4, GOLGA5, EIF4B, NR2C2, DCAF12, WAC, COPB2, RAB3GAP2, CAMSAP1, IPO5, MTMR2, ADNP, USP24, MCFD2, TNKS2, IARS1,
ZKSCAN8, BTBD1, IPO8, FEM1B, SEL1L, GFPT1, ARRDC4, WDR11, OSBPL9, TRIM44, FBXO38, KIDINS220, NCOA2, SLC9D1, UBTD2, RFX7, FBXW11, WASHC5, PJA2, TRAPPC11, UBE3C, MEX3C, ZCCHC14, WSB2, CSRNP2,
CSDE1, GTF3C4, CNOT1, ANKIB1, KDM3B, UGGT1, COG6, RAB3GAP1, ASAP2, DDAH1, PICALM, PUM2, CBL, RASA1, GPR107, TRIP12, DESI2, IGF2R, ANKRD28, ATE1, KPNA4, USP38, TRAPPC10, LAMC1, RNF38,
SAP30L, CUL3, USO1, NCKAP1, LRPPRC, TEAD1, DOCK1, AGO1, NUP98, MAP3K7, CTNND1, USP32, ANKFY1, RNF145, AFF4, RABEP1, FYCO1, PDS5A, RAB6A, PPP2R5C, MAN2A1, DCTN4, SNX25, ELP1, ACTR3,
SNX18, CDC42BPA, CCDC50, DDX42, AP1G1, SOCS7, CRKL, ERLIN2, NRAS, CPD, PPP6R3, DHX9, ENTPD4, UBE2J1, MTOR, YWHAQ, MAML1, FAM20B, EDEM3, MAPK14, RAPGEF2, COG3, TPP2, TFDP1, AMER1,
RBM12, NBR1, SCYL2, TET3, RMND5A, PANX1, EXOC2, TCF20, MEF2A, ATP11B, KIAA0232, PPP4R1, CDK8, KLHDC10, PGM3, WDR26, SEC23IP, MGAT5, NUP133, ZNF12, UBQLN2, ZBTB40, SOS1, RAB22A, BLTP2,
ATP2B4, TRAF6, KIF5B, ARNT, CUL1, UBE2G1, INO80, WDR47, COPA, TM9SF2, CKAP5, DDX47, PSD3, PPP3R1, ASPH, CLASP1, BPNT2, RTL6, MKRN2, OTULIN, CLCN3, GIT2, ATP6V1C1, DYRK1A, PTPN21,
CDC23, ETF1, TP53BP2, NCBP1, YEATS2, AGFG1, CASC3, NUP160, SNTB1, TOPBP1, BLTP3B, LARP4B, CDK19, CANX, PTPN11, UBE4B, CDV3, LATS1, TEX2, CAPRIN1, ZFYVE9, TOMM70, PARP4, YWHAG, CAND1,
INPP4A, PLEKHA8, POLR2M, FCHSD2, DIDO1, TMEM131, PRDM4, ANAPC1, STRN, ERLIN1, PAIP1, MBTPS2, RAB10, EOGT, MTMR1, SERINC1, TJP1, SCAF8, CAB39, DARS2, NEK7, KLHL9, EP300, XPO4, MED23
